GO term: retina morphogenesis in camera-type eye
Organism: Mus musculus
Source: Gene Ontology annotations
Aspect: biological process
Evidence codes: IDA direct assay; IEA electronic annotation; IMP mutant phenotype; ISO sequence orthology
The process in which the anatomical structure of the retina is generated and organized.
Identifier: GO:0060042
Synonyms: retina morphogenesis in camera-style eye; retinogenesis
Parent terms: is a anatomical structure morphogenesis; part of camera-type eye morphogenesis; part of retina development in camera-type eye
Child terms with annotated genes: retina layer formation (25); retinal bipolar neuron differentiation (16); embryonic retina morphogenesis in camera-type eye (8); post-embryonic retina morphogenesis in camera-type eye (4); camera-type eye photoreceptor cell differentiation (41)

Genes annotated directly (21):
- Bhlhe22 (basic helix-loop-helix family, member e22): acts upstream of or within, IMP PMID:17092954 | involved in, IEA
- Bhlhe23 (basic helix-loop-helix family, member e23): involved in, IEA
- Crb1 (crumbs family member 1, photoreceptor morphogenesis associated): acts upstream of or within, IMP (part of retina development in camera-type eye) PMID:25147295 | involved in, IMP (part of visual perception) PMID:12915475; IEA
- Crb2 (crumbs family member 2): involved in, IEA
- Dll1 (delta like canonical Notch ligand 1): involved in, IMP PMID:19389377
- Impg2 (interphotoreceptor matrix proteoglycan 2): acts upstream of or within, IMP PMID:32265257
- Lrp5 (low density lipoprotein receptor-related protein 5): involved in, IEA; ISO
- Lrp6 (low density lipoprotein receptor-related protein 6): acts upstream of or within, IMP PMID:18985738
- Man2a1 (mannosidase 2, alpha 1): acts upstream of or within, IMP PMID:20144606
- Mfsd2a (MFSD2 lysolipid transporter A, lysophospholipid): acts upstream of or within, IMP (part of retina morphogenesis in camera-type eye; occurs in camera-type eye) PMID:27008858
- Mllt11 (myeloid/lymphoid or mixed-lineage leukemia; translocated to, 11): acts upstream of or within, IMP PMID:36131367
- Ndp (Norrie disease (pseudoglioma) (human)): acts upstream of or within, IDA PMID:15716406; IMP PMID:15716406
- Nectin3 (nectin cell adhesion molecule 3): acts upstream of or within, IMP PMID:15728677
- Prom1 (prominin 1): involved in, ISO
- Ptf1a (pancreas specific transcription factor, 1a): acts upstream of or within, IMP PMID:17301087
- Rom1 (rod outer segment membrane protein 1): acts upstream of or within, IMP PMID:20300562
- Rp1 (retinitis pigmentosa 1 (human)): acts upstream of or within, IMP PMID:21052544
- Rpe65 (retinal pigment epithelium 65): acts upstream of or within, IMP PMID:21052544
- Rpgr (retinitis pigmentosa GTPase regulator): acts upstream of or within, IMP PMID:10725384
- Sox2 (SRY (sex determining region Y)-box 2): acts upstream of or within, IMP PMID:16651659
- Vsx2 (visual system homeobox 2): acts upstream of or within, IMP PMID:16854970; IMP PMID:8630490

Further genes annotated to more specific terms (65):
Ahi1 Alms1 Arl6 Atp8a2 Bbs10 Bbs4 Cabp4 Calb1 Casz1 Ccdc66 Cdon Cfh Cnga3 Dio3 Dscam Fat3 Fjx1 Foxn4 Gnat1 Gnat2 Grk1 Hcn1 Hipk1 Hipk2 Ihh
Ikzf1 Irx5 Irx6 Large1 Lhx1 Megf11 Mir124a-1 Mir124a-2 Mir182 Mir183 Mir96 Naglu Nrl Ntrk2 Pde6c Prdm1 Prox1 Prox2 Ptn Ptprm Rbp4 Rdh13 Rho Rorb Rs1
Samd11 Samd7 Sdk1 Sdk2 Slc1a1 Slc4a7 Sox8 Sox9 Tfap2b Thy1 Trpm1 Tspan12 Ttc8 Vsx1 Zhx2
